Disease: Hypodontia-scalp hypotrichosis-facial dysmorphism syndrome
Species: Homo sapiens
Database: Orphanet rare diseases and associated genes
Identifier: ORPHA:685067
Parent terms: is a Ectodermal dysplasia syndrome; is a Multiple congenital anomalies/dysmorphic syndrome without intellectual disability; is a Genetic multiple congenital anomalies/dysmorphic syndrome without intellectual disability; is a Rare disease with odontological manifestation

Associated genes (1):
- TSPEAR (thrombospondin type laminin G domain and EAR repeats): disease-causing germline mutation(s), PMID:27736875
